microRNA set: muscle cell proliferation
Species: Homo sapiens
Database: miEAA, miRPathDB GO Biological process mature

microRNAs (81):
hsa-miR-369-5p, hsa-miR-1-3p, hsa-miR-107, hsa-miR-5701, hsa-miR-200b-3p, hsa-miR-181a-5p, hsa-miR-203a-3p, hsa-miR-29a-3p, hsa-miR-202-3p, hsa-miR-6761-3p, hsa-miR-491-5p, hsa-miR-1181, hsa-miR-204-5p, hsa-miR-133a-3p, hsa-miR-124-3p, hsa-miR-125a-5p, hsa-miR-422a, hsa-miR-29b-3p, hsa-miR-133b, hsa-miR-144-3p, hsa-miR-148b-3p, hsa-miR-26b-5p, hsa-miR-101-3p, hsa-miR-145-5p, hsa-miR-21-3p,
hsa-miR-193a-3p, hsa-miR-429, hsa-miR-135b-5p, hsa-miR-146a-5p, hsa-miR-218-5p, hsa-miR-200a-5p, hsa-miR-223-3p, hsa-miR-200c-3p, hsa-miR-3658, hsa-miR-21-5p, hsa-miR-638, hsa-miR-138-5p, hsa-miR-106a-5p, hsa-miR-143-3p, hsa-miR-224-5p, hsa-miR-148a-3p, hsa-miR-212-3p, hsa-miR-206, hsa-miR-17-5p, hsa-miR-27a-3p, hsa-miR-4720-3p, hsa-miR-132-3p, hsa-let-7c-5p, hsa-miR-135a-5p, hsa-miR-141-3p,
hsa-miR-6825-3p, hsa-miR-34a-5p, hsa-miR-128-3p, hsa-miR-199a-5p, hsa-miR-892b, hsa-miR-98-5p, hsa-miR-524-5p, hsa-miR-200a-3p, hsa-miR-199a-3p, hsa-miR-19a-3p, hsa-miR-125b-5p, hsa-miR-301a-5p, hsa-miR-26a-5p, hsa-miR-23a-3p, hsa-miR-3927-5p, hsa-miR-221-3p, hsa-miR-130a-3p, hsa-miR-155-5p, hsa-let-7a-5p, hsa-miR-34c-5p, hsa-miR-152-3p, hsa-miR-214-3p, hsa-miR-29c-3p, hsa-miR-198, hsa-miR-451a,
hsa-miR-20a-5p, hsa-miR-196b-5p, hsa-miR-9-5p, hsa-miR-103a-3p, hsa-miR-495-3p, hsa-miR-140-5p
